myosin binding (GO:0017022)
Rattus norvegicus, miEAA, GO Annotations indirect mature

microRNAs (11):
rno-miR-128-3p, rno-miR-133a-5p, rno-miR-141-3p, rno-miR-146a-5p, rno-miR-151-5p, rno-miR-24-3p, rno-miR-298-5p, rno-miR-29a-3p, rno-miR-29b-3p, rno-miR-29c-3p, rno-miR-497-5p
